Phenotype: Long hairs growing from helix of pinna
Species: Homo sapiens
Database: Human Phenotype Ontology gene annotations
Identifier: HP:0008528
Synonyms: Long hairs growing from helix of ear
Parent terms: is a Abnormal helix morphology

Genes with this phenotype in their diseases (1):
- CPOX (coproporphyrinogen oxidase): Hereditary coproporphyria (ORPHA:79273, occasional)
